# Ski complex

Organism: Canis lupus familiaris
Source: Gene Ontology annotations
Aspect: cellular component
Evidence codes: IBA biological aspect of ancestor; IEA electronic annotation

A protein complex that regulates RNA degradation by the exosome complex. In Saccharomyces the complex has a heterotetrameric stoichiometry consisting of one copy each of Ski2p and Ski3 and two copies of Ski8p.

Genes annotated directly (1):
- SKIC3 (SKI3 subunit of superkiller complex): part of, IEA; IBA

Identifier: GO:0055087
Parent terms: is a protein-containing complex; part of cytoplasm
